ubiquitin-protein transferase activity (GO:0004842)
Drosophila melanogaster, FlyEnrichr library GO Molecular Function 2018

Set type: genes annotated to a Gene Ontology molecular function

Genes (139):
- bard (bard)
- CG5823 (uncharacterized protein)
- SkpB (SKP1-related B)
- Cul6 (Cullin 6)
- neur (neuralized)
- CG4080 (uncharacterized protein)
- CG6966 (uncharacterized protein)
- peo (pendolino)
- Uev1A (Ubiquitin-conjugating enzyme variant 1A)
- CG6923 (uncharacterized protein)
- CG12362 (uncharacterized protein)
- CG10254 (uncharacterized protein)
- brat (brain tumor)
- Topors (Topoisomerase I-interacting protein)
- UbcE2M (NEDD8-conjugating enzyme UbcE2M)
- CG17030 (uncharacterized protein)
- ida (imaginal discs arrested)
- CG14983 (uncharacterized protein)
- Cdc27 (Cell division cycle 27)
- Ppa (Partner of paired)
- CG5087 (uncharacterized protein)
- dmpd (dampened)
- mib2 (mind bomb 2)
- park (parkin)
- CG14891 (uncharacterized protein)
- CG13344 (uncharacterized protein)
- CG32847 (uncharacterized protein)
- POSH (Plenty of SH3s)
- CG8419 (uncharacterized protein)
- Hakai (hakai)
- Kdm2 (Lysine demethylase 2)
- CG11044 (uncharacterized protein)
- SkpF (SKP1-related F)
- CG30466 (uncharacterized protein)
- CG2681 (uncharacterized protein)
- Rnf146 (Ring finger protein 146)
- Hecw (Hecw ubiquitin protein ligase)
- CG40045 (uncharacterized protein)
- CG4502 (uncharacterized protein)
- ben (bendless)
- CG7656 (uncharacterized protein)
- CG10761 (uncharacterized protein)
- CG2574 (uncharacterized protein)
- CG2247 (uncharacterized protein)
- CG8188 (uncharacterized protein)
- eff (effete)
- CG1317 (uncharacterized protein)
- Bre1 (Bre1)
- Bruce (BIR repeat containing ubiquitin-conjugating enzyme)
- Fancl (fancl)
- Su(dx) (Suppressor of deltex)
- vih (vihar)
- CG7220 (uncharacterized protein)
- CG2218 (uncharacterized protein)
- Sce (Sex combs extra)
- Skp2 (S-phase kinase-associated protein 2)
- CG44271 (uncharacterized protein)
- Herc4 (HECT and RLD domain containing E3 ubiquitin ligase 4)
- Trim9 (Tripartite motif containing 9)
- tn (thin)
- Rnf11 (Ring finger protein 11)
- CG33144 (uncharacterized protein)
- SkpE (SKP1-related E)
- CG14435 (uncharacterized protein)
- fzr (fizzy-related)
- Roc1a (Regulator of cullins 1a)
- dnr1 (defense repressor 1)
- CG14739 (uncharacterized protein)
- RNF220 (ring finger protein 220)
- ctrip (circadian trip)
- SP555 (SP555)
- CG34025 (uncharacterized protein)
- SkpC (SKP1-related C)
- CG32085 (uncharacterized protein)
- APC10 (Anaphase Promoting Complex subunit 10)
- Cdc23 (Cell division cycle 23)
- Diap2 (Death-associated inhibitor of apoptosis 2)
- SkpA (SKP1-related A)
- Ubc10 (Ubiquitin conjugating enzyme 10)
- Roc1b (Regulator of cullins 1b)
- CG15412 (uncharacterized protein)
- sina (seven in absentia)
- Fbw5 (F-box and WD repeat domain containing 5)
- Rca1 (Regulator of cyclin A1)
- lmgA (lemming A)
- CG31807 (uncharacterized protein)
- dx (deltex)
- CG13085 (uncharacterized protein)
- Slip1 (SLo interacting protein 1)
- CG10862 (uncharacterized protein)
- Smurf (SMAD specific E3 ubiquitin protein ligase)
- mib1 (mind bomb 1)
- CG13088 (uncharacterized protein)
- gol (goliath)
- SkpD (SKP1-related D)
- CG13766 (uncharacterized protein)
- UbcE2H (Ubiquitin conjugating enzyme E2H)
- CG31633 (uncharacterized protein)
- FBXO11 (F-box protein 11)
- Cdc16 (Cell division cycle 16)
- APC4 (Anaphase Promoting Complex subunit 4)
- CG15056 (uncharacterized protein)
- CG17329 (uncharacterized protein)
- snama (something that sticks like glue)
- CG13442 (uncharacterized protein)
- HERC2 (HECT and RLD domain containing protein 2)
- CG9855 (uncharacterized protein)
- Mrgn1 (Mahogunin ring finger 1)
- Mul1 (Mitochondrial E3 ubiquitin protein ligase 1)
- sip3 (septin interacting protein 3)
- LUBEL (Linear Ubiquitin E3 ligase)
- Sou (Souji)
- CG5003 (uncharacterized protein)
- CG5334 (uncharacterized protein)
- fzy (fizzy)
- CG5347 (uncharacterized protein)
- poe (purity of essence)
- dgrn (degringolade)
- Vps11 (Vacuolar protein sorting 11)
- CG10516 (uncharacterized protein)
- sordd1 (suppression of retinal degeneration disease 1 upon overexpression 1)
- Pex10 (Peroxin 10)
- CG5961 (uncharacterized protein)
- Diap1 (Death-associated inhibitor of apoptosis 1)
- morgue (modifier of rpr and grim, ubiquitously expressed)
- EloC (Elongin C)
- CG12477 (uncharacterized protein)
- m-cup (mann-cup)
- Pex12 (Peroxin 12)
- gzl (godzilla E3 ubiquitin protein ligase)
- CG7694 (uncharacterized protein)
- mei-P26 (meiotic P26)
- Nedd4 (Nedd4)
- Ufd4 (Ubiquitin fusion-degradation 4-like)
- Ubc87F (Ubiquitin conjugating enzyme 87F)
- APC7 (Anaphase Promoting Complex subunit 7)
- jet (jetlag)
- HUWE1 (HECT, UBA and WWE domain containing E3 ubiquitin protein ligase 1)
- Ube3a (Ubiquitin protein ligase E3A)
